MTOR (mechanistic target of rapamycin kinase)
Homo sapiens, KEA3, ARCHS4.coexp library

Content: genes co-expressed with the kinase across public RNA-seq samples

Co-expressed genes (300):
HYOU1, XPO1, STIP1, PTPN11, SEC16A, PIP5K1A, MPRIP, SREBF2, KIFC1, SND1, IPO7, CAD, BAZ2A, NONO, WDR5, PRKCSH, GCN1, NFE2L1, ATAD3A, ESPL1, PIEZO1, TRIO, MFN2, LONP1, PLCB3,
BAG6, XPO5, NCAPG2, MLEC, HERC2, ATP1A1, KMT2D, USP19, IARS1, SMARCD1, MCM3, U2AF2, SPEN, TNPO2, SERBP1, IPO4, INCENP, ECPAS, LDB1, UGGT1, SCAF1, LARP1, HDLBP, MYH9, STRN4,
PARP1, PRR12, MCM7, EEF2, DDX42, NEURL4, DDB1, GPR107, AHCTF1, PRKDC, SPAG5, PKD1P1, NOC2L, PSMD3, DVL1, SF3B2, INPPL1, ANKRD52, SZRD1, TOMM20, ARHGAP35, ZNF609, GLYR1, ACIN1, VARS1,
YBX1, ZDHHC5, SETD1A, KIF2C, BLTP2, SSRP1, MAZ, MOGS, AARS1, PRRC2B, HNRNPU, FBXL19, SMARCA4, SMC1A, IGF2R, CMTR1, HNRNPUL1, FLNA, LMNB1, TCF3, LRPPRC, DHX9, TSSK5P, CCT3, FOXM1,
CHAF1A, NUP210, NACC1, RPTOR, ATXN2L, UBFD1, PBX2, TRIP12, DAZAP1, LMNB2, SF3A1, MYBBP1A, NUP188, UBA1, HNRNPAB, PKM, POLE, JPT2, MTA1, PTPA, VPS13D, FLII, EIF3C, AP2B1, TTLL12,
SRRM2, CARM1, KDM5C, CHERP, CABIN1, RBM12, FKBP4, ASXL1, SNRNP200, KMT2B, NUMA1, SMARCC1, FANCI, EIF4H, ATXN7L3, ACLY, CDC25A, ILF3, SRCAP, MTA2, NSD1, ZNF768, TAOK2, AP3D1, ZNF512B,
HCFC1, NPLOC4, CHD4, HNRNPUL2-BSCL2, MAST2, SLC7A1, DDX17, ITPR3, SCRIB, SRRT, PLXNA1, ABL1, KHSRP, CANX, SF3B3, UBE3C, USP24, MDC1, CLUH, TNPO1, CDC42BPB, ANAPC1, PANK3, AHCY, SPTAN1,
ARHGEF11, PRPF8, TRIM28, EIF4B, URB1, POLR1A, RAVER1, GBF1, PABPC4, GTF3C1, NOP9, TAF15, UBA2, PES1, HEATR1, INTS1, NUFIP2, CALR, PI4KA, EIF3B, IPO5, RPL4, HUWE1, PLCG1, BAZ1B,
BRD2, USP5, DAG1, NSUN2, EP300, UPF1, KPNB1, MDN1, PPP6R1, FAM168B, RACGAP1, CKAP5, RNF40, POLD1, MCM4, DHX37, RCC2, GTF2I, DIAPH1, NCAPD3, SFPQ, PCNX3, ANP32A, UBTF, SMG5,
SBF1, LRRC59, NELFB, CPSF7, TPX2, LSM14B, EIF4G1, RCC1, BUB1B, SUPT6H, GATAD2A, NSD2, CDK12, ACACA, NCAPD2, GANAB, SP1, RAD23B, CHD8, RRP1B, NUP205, KDM3B, DDX23, SEPTIN9, UBQLN4,
SNRNP70, UBR5, CCAR2, ZC3H7B, WNK1, GNB1, SETD5, TICRR, TCF20, XPO7, SRSF1, UBR4, ATP2A2, RANGAP1, HDGF, PDCD11, CAPRIN1, IGF2BP1, TRAF7, CLTC, ZBTB12, CIZ1, CPSF1, ZNF664, ICMT,
POM121, HASPIN, HIRA, ARHGAP11A, KDM1A, DYNC1H1, SLC4A2, UBQLN1, UBAP2L, HNRNPL, DDX11, FAM120A, EP400, NUP153, EXOC7, PHRF1, DNAJC11, MYBL2, XPOT, IRAK1, CNOT1, SYMPK, PRRC2A, TRRAP, FUS
